Disease: GAND syndrome
Species: Xenopus tropicalis
Database: Alliance of Genome Resources disease annotations
Description: An autosomal dominant intellectual developmental disorder that is characterized by global developmental delay apparent from infancy, with motor delay and moderate to severely impaired intellectual development and that has material basis in an autosomal dominant mutation of the GATAD2B gene on chromosome 1q21.3.
Identifier: DOID:0070048
Synonyms: autosomal dominant intellectual developmental disorder 18; autosomal dominant mental retardation 18; autosomal dominant non-syndromic intellectual disability 18; GAND; MRD18; SEVERE INTELLECTUAL DISABILITY-POOR LANGUAGE-STRABISMUS-GRIMACING FACE-LONG FINGERS SYNDROME
Parent terms: is a autosomal dominant intellectual developmental disorder
Evidence codes: IEA electronic annotation

Associated genes (1):
- gatad2b (GATA zinc finger domain containing 2B): implicated via orthology, IEA based on GATAD2B (Hsa), Gatad2b (Mmu)
